e2f1
Homo sapiens, Harmonizome dataset GeneRIF Biological Term Annotations

E2F transcription factor 1. The protein encoded by this gene is a member of the E2F family of transcription factors. The E2F family plays a crucial role in the control of cell cycle and action of tumor suppressor proteins and is also a target of the transforming proteins of small DNA tumor viruses. The E2F proteins contain several evolutionally conserved domains found in most members of the family. These domains include a DNA binding domain, a dimerization domain which determines interaction with the differentiation regulated transcription factor proteins (DP), a transactivation domain enriched in acidic amino acids, and a tumor suppressor protein association domain which is embedded within the transactivation domain. This protein and another 2 members, E2F2 and E2F3, have an additional cyclin binding domain. This protein binds preferentially to retinoblastoma protein pRB in a cell-cycle dependent manner. It can mediate both cell proliferation and p53-dependent/independent apoptosis. [provided by RefSeq, Jul 2008] (NCBI Entrez Gene Database, 1869)

Set type: biological term
Association: gene-biological term associations from literature-supported statements describing functions of genes
Measurement: association by literature curation

Genes (234):
ESR1, NELL2, YY1, QKI, CSNK1A1, API5, ATAD2, VHL, UHRF2, ZNF512B, EGFR, MIR202, MKI67, MIR106B, MIR17HG, LAMTOR5, PGR, ETV4, PBK, DBF4, MIR93, ABCG2, HES1, MYBL2, RBL1,
XRCC1, CDKN1A, ENPP1, AKR1B1, RACGAP1, CXCR4, SMAD7, HMGA2, TGFB1, DAPK2, MYC, CKS1B, ARID3A, NR0B2, CTNNB1, SP1, SMARCA4, MAP3K5, ZFP36, RBM38, CCNB1, CRP, ATM, RELA, AKT1,
MIR205, NEDD8, MCPH1, FOXM1, CUX1, KAT5, ORC1, PTPRO, PLK1, E2F2, HRAS, PIK3CG, TNFSF11, EI24, NBN, EZH2, YARS1, DUSP4, AURKA, AHR, CDK8, PAX8, BRCA1, TLR4, E2F1,
CCNA2, MIR25, UNC5D, PTTG1, APAF1, PIN1, PHB1, PURA, TP53, NPM1, HCFC1, TRIB2, E2F6, NCOA3, KDM5B, MIR320A, CTNNBIP1, BRF1, RPTOR, TLR3, MIR106A, POLR2A, NGF, CHUK, KDM2A,
HES6, RORA, CIP2A, CDKN2B-AS1, MRPS18B, KAT2A, MAGEA11, DUSP1, RRP1B, MECOM, CCNE2, MIR509-3, POLR1A, BCL2L11, RB1, MLST8, ELL, CREB1, BIRC5, MTOR, RNF2, CDCA7, GJA1, CDH1, MIR34A,
HIC1, CTNND2, BTG3, DOK1, MIR331, EGR1, FZD1, KMT2A, TP73, SRF, HELLS, KIF23, MDM2, AXIN2, TRIM16, CDC20, MIR223, HNRNPD, MIR20A, NR5A1, E2F4, MMP16, ERCC1, AURKB, SENP8,
CLSPN, BNIP3, MIR17, HDAC1, CD2AP, COPS2, BRD2, CDKN1B, MAPK14, BRCA2, IRF3, NFYA, EAPP, SIRT1, FHIT, BIN1, GINS1, TFDP3, EP300, PDGFRA, CHEK2, MSH2, FOXO3, HIF1A, MIR149,
DNMT1, SCG3, MMP9, NRIP1, WWOX, IL1B, SKP2, E2F3, E2F7, GRAMD4, TFAP2A, E2F8, CEBPB, AR, NUSAP1, SIAH1, CEBPA, ZNF346, IFNG, HMGA1, BIRC2, MDM4, TFDP1, KLF6, CFLAR,
IGF1R, ECT2, CTSV, KIR3DL1, TERT, CDKN2A, ID4, SLC9A1, VIM, PIM2, NR4A1, CARM1, GINS3, KAT2B, CCND1, ABCB1, CHEK1, MIR29A, CTBP2, SRSF2, ARRB1, CCNE1, CDKN2D, UHRF1, LIMD1,
HSPA5, ICAM1, IL6, TRIM28, DYRK1A, LOXL1, TOP2A, UBE2C, RHOBTB2
